Organism: Mus musculus
Source: TransmiR v3, ChIP-seq

Level 1: binding at a predicted promoter (19):
- mmu-mir-101c
- mmu-mir-12206
- mmu-mir-1936
- mmu-mir-1956
- mmu-mir-3089
- mmu-mir-3473f
- mmu-mir-3971
- mmu-mir-5616
- mmu-mir-5620
- mmu-mir-6236
- mmu-mir-6927
- mmu-mir-6977
- mmu-mir-6991
- mmu-mir-6995
- mmu-mir-7011
- mmu-mir-7017
- mmu-mir-7030
- mmu-mir-7687
- mmu-mir-8099-1

Level 2: binding at a promoter supported by high-throughput data (4):
- mmu-mir-8107
- mmu-mir-6418
- mmu-mir-7090
- mmu-mir-6952

Transcription factor: Zkscan1 (zinc finger with KRAB and SCAN domains 1)
